Organism: Homo sapiens
Source: Harmonizome dataset WikiPathways Pathways 2024
Set type: pathway
Association: protein-pathway associations from curated pathways
Measurement: association by literature curation

Genes (92):
- PIP5K1B (phosphatidylinositol-4-phosphate 5-kinase type 1 beta)
- PIK3CG (phosphatidylinositol-4,5-bisphosphate 3-kinase catalytic subunit gamma)
- PRKCD (protein kinase C delta)
- PRKCB (protein kinase C beta)
- RPS6KA1 (ribosomal protein S6 kinase A1)
- ETS1 (ETS proto-oncogene 1, transcription factor)
- DAPP1 (dual adaptor of phosphotyrosine and 3-phosphoinositides 1)
- CD79B (CD79b molecule)
- PTPN11 (protein tyrosine phosphatase non-receptor type 11)
- MAX (MYC associated transcriptional regulator X)
- VAV1 (vav guanine nucleotide exchange factor 1)
- PIK3AP1 (phosphoinositide-3-kinase adaptor protein 1)
- BTK (Bruton tyrosine kinase)
- BLK (BLK proto-oncogene, Src family tyrosine kinase)
- BRAF (B-Raf proto-oncogene, serine/threonine kinase)
- CD81 (CD81 molecule)
- HRAS (HRas proto-oncogene, GTPase)
- RAC1 (Rac family small GTPase 1)
- MAP3K7 (mitogen-activated protein kinase kinase kinase 7)
- NFATC3 (nuclear factor of activated T cells 3)
- TEC (tec protein tyrosine kinase)
- MAP4K1 (mitogen-activated protein kinase kinase kinase kinase 1)
- CD19 (CD19 molecule)
- RAPGEF1 (Rap guanine nucleotide exchange factor 1)
- ATF2 (activating transcription factor 2)
- GSK3B (glycogen synthase kinase 3 beta)
- CREB1 (cAMP responsive element binding protein 1)
- MAPK9 (mitogen-activated protein kinase 9)
- SHC1 (SHC adaptor protein 1)
- GTF2I (general transcription factor IIi)
- CR2 (complement C3d receptor 2)
- MAP2K6 (mitogen-activated protein kinase kinase 6)
- REL (REL proto-oncogene, NF-kB subunit)
- PLCG1 (phospholipase C gamma 1)
- CARD11 (caspase recruitment domain family member 11)
- PIK3R1 (phosphoinositide-3-kinase regulatory subunit 1)
- RASGRP3 (RAS guanyl releasing protein 3)
- MAPK8 (mitogen-activated protein kinase 8)
- BCL6 (BCL6 transcription repressor)
- AKT1 (AKT serine/threonine kinase 1)
- PIP5K1C (phosphatidylinositol-4-phosphate 5-kinase type 1 gamma)
- KLF11 (KLF transcription factor 11)
- CHUK (component of inhibitor of nuclear factor kappa B kinase complex)
- RELA (RELA proto-oncogene, NF-kB subunit)
- PIP5K1A (phosphatidylinositol-4-phosphate 5-kinase type 1 alpha)
- PTPRC (protein tyrosine phosphatase receptor type C)
- CRK (CRK proto-oncogene, adaptor protein)
- MAPK4 (mitogen-activated protein kinase 4)
- FYN (FYN proto-oncogene, Src family tyrosine kinase)
- CBL (Cbl proto-oncogene)
- PIK3R2 (phosphoinositide-3-kinase regulatory subunit 2)
- IKBKG (inhibitor of nuclear factor kappa B kinase regulatory subunit gamma)
- FOXO1 (forkhead box O1)
- NFKBIA (NFKB inhibitor alpha)
- RAF1 (Raf-1 proto-oncogene, serine/threonine kinase)
- BLNK (B cell linker)
- CAMK2A (calcium/calmodulin dependent protein kinase II alpha)
- PDPK1 (3-phosphoinositide dependent protein kinase 1)
- SYK (spleen associated tyrosine kinase)
- NCK1 (NCK adaptor protein 1)
- GAB2 (GRB2 associated binding protein 2)
- INPP5D (inositol polyphosphate-5-phosphatase D)
- MAPK14 (mitogen-activated protein kinase 14)
- LAT2 (linker for activation of T cells family member 2)
- VAV2 (vav guanine nucleotide exchange factor 2)
- CRKL (CRK like proto-oncogene, adaptor protein)
- LCK (LCK proto-oncogene, Src family tyrosine kinase)
- RAC2 (Rac family small GTPase 2)
- GAB1 (GRB2 associated binding protein 1)
- MYC (MYC proto-oncogene, bHLH transcription factor)
- PTPN18 (protein tyrosine phosphatase non-receptor type 18)
- NFKB1 (nuclear factor kappa B subunit 1)
- SH3BP2 (SH3 domain binding protein 2)
- MAP2K1 (mitogen-activated protein kinase kinase 1)
- JUN (Jun proto-oncogene, AP-1 transcription factor subunit)
- CDC42 (cell division cycle 42)
- CD79A (CD79a molecule)
- CD22 (CD22 molecule)
- ELK1 (ETS transcription factor ELK1)
- BCL10 (BCL10 immune signaling adaptor)
- NFATC2 (nuclear factor of activated T cells 2)
- MAP2K2 (mitogen-activated protein kinase kinase 2)
- MAPK1 (mitogen-activated protein kinase 1)
- HCLS1 (hematopoietic cell-specific Lyn substrate 1)
- GRB2 (growth factor receptor bound protein 2)
- SOS1 (SOS Ras/Rac guanine nucleotide exchange factor 1)
- IKBKB (inhibitor of nuclear factor kappa B kinase subunit beta)
- GSK3A (glycogen synthase kinase 3 alpha)
- MALT1 (MALT1 paracaspase)
- PTPN6 (protein tyrosine phosphatase non-receptor type 6)
- LYN (LYN proto-oncogene, Src family tyrosine kinase)
- PLCG2 (phospholipase C gamma 2)

Gene set: B cell receptor signaling
Link: https://www.wikipathways.org/pathways/WP23.html
